microRNA set: L-glutamate import (GO:0051938)
Species: Rattus norvegicus
Database: miEAA, GO Annotations indirect mature

microRNAs (2):
rno-miR-327, rno-miR-7a-5p
